Phenotype: abnormal forebrain morphology
Species: Mus musculus
Database: Mouse Genome Informatics, Mammalian Phenotype annotations of single-gene genotypes
Description: any structural anomaly of the anterior of the three primary divisions of the developing chordate brain or the corresponding part of the adult brain (in vertebrates, includes especially the cerebral hemispheres, the thalamus, and the hypothalamus and especially in higher vertebrates is the main control center for sensory and associative information processing, visceral functions, and voluntary motor functions)
Identifier: MP:0000783
Synonyms: abnormal prosencephalon morphology
Parent terms: is a abnormal brain morphology
Child terms with annotated genes: abnormal telencephalon morphology (823); abnormal diencephalon morphology (299); abnormal forebrain development (227); abnormal limbic system morphology (375); abnormal basal ganglion morphology (108); absent forebrain (13); abnormal forebrain size (51); forebrain atrophy (2)
Further genes annotated only to more specific terms: 959

Genes whose perturbation gives this phenotype (125):
- Adamts3 (ADAM metallopeptidase with thrombospondin type 1 motif 3): Adamts3<tm1b(KOMP)Wtsi>/Adamts3<tm1b(KOMP)Wtsi>
- Casp3 (caspase 3): Casp3<tm1Flv>/Casp3<tm1Flv> PMID:8934524
- H13 (histocompatibility 13): H13<tm1b(KOMP)Wtsi>/H13<tm1b(KOMP)Wtsi>
- Prrc2b (proline-rich coiled-coil 2B): Prrc2b<tm1a(EUCOMM)Wtsi>/Prrc2b<tm1a(EUCOMM)Wtsi>
- Slc25a1 (solute carrier family 25 (mitochondrial carrier, citrate transporter), member 1): Slc25a1<tm1b(EUCOMM)Wtsi>/Slc25a1<tm1b(EUCOMM)Wtsi>
- Ift88 (intraflagellar transport 88): Ift88<cbbs>/Ift88<cbbs> PMID:19036983
- Apaf1 (apoptotic peptidase activating factor 1): Apaf1<tm1Mak>/Apaf1<tm1Mak> PMID:9753321; Apaf1<fog>/Apaf1<fog> PMID:9216040
- Shtn1 (shootin 1): Shtn1<tm1Nngk>/Shtn1<tm1Nngk> PMID:30082022
- Rest (RE1-silencing transcription factor): Rest<tm1Ymat>/Rest<tm1Ymat> PMID:23022299
- Setd5 (SET domain containing 5): Setd5<tm1a(EUCOMM)Wtsi>/Setd5<+>
- Nsdhl (NAD(P) dependent steroid dehydrogenase-like): Nsdhl<Bpa-8H>/Y PMID:15639195
- Cables1 (CDK5 and Abl enzyme substrate 1): Cables1<Tg(CAG-rtTA,CAG-tTS)138Utr>/Cables1<+> PMID:20967545
- Cenpa (centromere protein A): Cenpa<tm2Khac>/Cenpa<tm2Khac> PMID:12906131
- Zmynd11 (zinc finger, MYND domain containing 11): Zmynd11<em1(IMPC)Wtsi>/Zmynd11<em1(IMPC)Wtsi>
- Zic3 (zinc finger protein of the cerebellum 3): Zic3<tm1Bca>/Zic3<tm1Bca> PMID:11959836; Zic3<tm1Bca>/Y PMID:11959836; Zic3<tm1Bca>/Zic3<+> PMID:11959836
- Trim45 (tripartite motif-containing 45): Trim45<tm1a(KOMP)Wtsi>/Trim45<tm1a(KOMP)Wtsi>
- Trim67 (tripartite motif-containing 67): Trim67<tm1.2Slgu>/Trim67<tm1.2Slgu> PMID:29911180
- Shh (sonic hedgehog signaling molecule): Shh<tm1Chg>/Shh<tm1Chg> PMID:8837770
- Gli3 (GLI-Kruppel family member GLI3): Gli3<Xt>/Gli3<Xt> PMID:7976186; Gli3<Xt>/Gli3<Xt> PMID:6049666
- Ss18l1 (SS18, nBAF chromatin remodeling complex subunit like 1): Ss18l1<tm1Ghsh>/Ss18l1<tm1Ghsh> PMID:14716005
- Sod2 (superoxide dismutase 2, mitochondrial): Sod2<tm1Cje>/Sod2<tm1Cje> PMID:15721992
- Actn4 (actinin alpha 4): Actn4<tm1a(EUCOMM)Wtsi>/Actn4<tm1a(EUCOMM)Wtsi>
- Rpgrip1l (Rpgrip1-like): Rpgrip1l<tm1Urt>/Rpgrip1l<tm1Urt> PMID:17558409; Rpgrip1l<tm1a(EUCOMM)Wtsi>/Rpgrip1l<tm1a(EUCOMM)Wtsi>
- Foxd1 (forkhead box D1): Foxd1<tm1Lai>/Foxd1<tm1Lai> PMID:8666231
- Psap (prosaposin): Psap<tm1Ggb>/Psap<tm1Ggb> PMID:17353235
- Foxc1 (forkhead box C1): Foxc1<tm1Blh>/Foxc1<tm1Blh> PMID:19879845; Foxc1<hith>/Foxc1<hith> PMID:19879845; Foxc1<hith>/Foxc1<tm1Blh> PMID:19879845
- Ssr2 (signal sequence receptor, beta): Ssr2<tm1b(EUCOMM)Wtsi>/Ssr2<tm1b(EUCOMM)Wtsi> PMID:29539633
- Rala (Ras like proto-oncogene A): Rala<tm1a(EUCOMM)Wtsi>/Rala<tm1a(EUCOMM)Wtsi>
- Tcf7l2 (transcription factor 7 like 2, T cell specific, HMG box): Tcf7l2<tm1a(EUCOMM)Wtsi>/Tcf7l2<tm1a(EUCOMM)Wtsi>
- Mybphl (myosin binding protein H-like): Mybphl<tm1a(KOMP)Wtsi>/Mybphl<tm1a(KOMP)Wtsi>; Mybphl<tm1b(KOMP)Wtsi>/Mybphl<tm1b(KOMP)Wtsi>
- Ppm1l (protein phosphatase 1 (formerly 2C)-like): Ppm1l<tm1Tkoba>/Ppm1l<tm1Tkoba> PMID:27680501
- Nkx2-1 (NK2 homeobox 1): Nkx2-1<tm1Shk>/Nkx2-1<tm1Shk> PMID:8557195
- Tiam1 (T cell lymphoma invasion and metastasis 1): Tiam1<Gt(CSJ260)Byg>/Tiam1<Gt(CSJ260)Byg> PMID:22661025
- Erbb3 (erb-b2 receptor tyrosine kinase 3): Erbb3<tm1Gne>/Erbb3<tm1Gne> PMID:9362461
- Ap3b1 (adaptor-related protein complex 3, beta 1 subunit): Ap3b1<pe>/Ap3b1<pe> PMID:7310489
- Mtf1 (metal response element binding transcription factor 1): Mtf1<tm1b(KOMP)Wtsi>/Mtf1<tm1b(KOMP)Wtsi>
- Traf6 (TNF receptor-associated factor 6): Traf6<tm2a(EUCOMM)Wtsi>/Traf6<tm2a(EUCOMM)Wtsi>
- Ranbp1 (RAN binding protein 1): Ranbp1<tm1b(KOMP)Wtsi>/Ranbp1<tm1b(KOMP)Wtsi>
- B9d2 (B9 protein domain 2): B9d2<tm1a(EUCOMM)Wtsi>/B9d2<tm1a(EUCOMM)Wtsi>
- Smarcc1 (SWI/SNF related BAF chromatin remodeling complex subunit C1): Smarcc1<tm1Rhs>/Smarcc1<+> PMID:11604513
- Anapc15 (anaphase promoting complex C subunit 15): Anapc15<tm1.1(KOMP)Vlcg>/Anapc15<tm1.1(KOMP)Vlcg>
- Cdk5r1 (cyclin dependent kinase 5, regulatory subunit 1): Cdk5r1<tm1Lht>/Cdk5r1<tm1Lht> PMID:9010203
- Htt (huntingtin): Htt<tm7Mem>/Htt<tm7Mem> PMID:9398841; Htt<tm1Mem>/Htt<tm7Mem> PMID:9398841
- Chtop (chromatin target of PRMT1): Chtop<tm1a(EUCOMM)Wtsi>/Chtop<tm1a(EUCOMM)Wtsi>
- Cecr2 (CECR2, histone acetyl-lysine reader): Cecr2<tm2b(EUCOMM)Hmgu>/Cecr2<tm2b(EUCOMM)Hmgu>; Cecr2<tm2b(EUCOMM)Hmgu>/Cecr2<+>
- Snx3 (sorting nexin 3): Snx3<tm1.1(KOMP)Vlcg>/Snx3<tm1.1(KOMP)Vlcg>
- l11Jus9: l11Jus9/l11Jus9 PMID:16466971
- Ptpn6 (protein tyrosine phosphatase, non-receptor type 6): Ptpn6<me>/Ptpn6<me> PMID:11745639
- Sptan1 (spectrin alpha, non-erythrocytic 1): Sptan1<Gt(RRQ171)Byg>/Sptan1<Gt(RRQ171)Byg> PMID:22159418
- Mtor (mechanistic target of rapamycin kinase): Mtor<flat>/Mtor<flat> PMID:10079223
- Tfap2a (transcription factor AP-2, alpha): Tfap2a<tm1Jae>/Tfap2a<tm1Jae> PMID:8622765
- Rasa3 (RAS p21 protein activator 3): Rasa3<tm1b(KOMP)J>/Rasa3<tm1b(KOMP)J>
- Lynx1 (Ly6/neurotoxin 1): Lynx1<tm1Htz>/Lynx1<tm1Htz> PMID:16950157
- Katnb1 (katanin p80 (WD40-containing) subunit B 1): Katnb1<tm1a(EUCOMM)Hmgu>/Katnb1<tm1a(EUCOMM)Hmgu> PMID:25521379
- Alx1 (ALX homeobox 1): Alx1<tm1Crm>/Alx1<tm1Crm> PMID:8673125
- Man2b1 (mannosidase 2, alpha B1): Man2b1<tm1Psa>/Man2b1<tm1Psa> PMID:16014715
- Psen1 (presenilin 1): Psen1<tm2Psgh>/Psen1<tm2Psgh> PMID:11804702
- S1pr1 (sphingosine-1-phosphate receptor 1): S1pr1<tm1Rlp>/S1pr1<tm1Rlp> PMID:16314531
- Camsap3 (calmodulin regulated spectrin-associated protein family, member 3): Camsap3<tm1a(EUCOMM)Wtsi>/Camsap3<tm1a(EUCOMM)Wtsi>
- Disp1 (dispatched RND transporter family member 1): Disp1<tm1Ptch>/Disp1<tm1Ptch> PMID:12421714
- Kif20b (kinesin family member 20B): Kif20b<33cex>/Kif20b<magoo> PMID:24173802
- Pdpk1 (3-phosphoinositide dependent protein kinase 1): Pdpk1<tm1Ejm>/Pdpk1<tm1Ejm> PMID:15116068
- Crebbp (CREB binding protein): Crebbp<tm1Sis>/Crebbp<tm1Sis> PMID:10906457
- Lrp6 (low density lipoprotein receptor-related protein 6): Lrp6<Gw>/Lrp6<+> PMID:21228006
- Ltap1 (lipid transport auxiliary protein 1): 4933434E20Rik<tm1a(EUCOMM)Wtsi>/4933434E20Rik<tm1a(EUCOMM)Wtsi>
- Eif2b5 (eukaryotic translation initiation factor 2B, subunit 5 epsilon): Eif2b5<tm1.1Vdk>/Eif2b5<tm1.1Vdk> PMID:26974157
- Lmnb2 (lamin B2): Lmnb2<tm1Ccof>/Lmnb2<tm1Ccof> PMID:20145110
- Scube1 (signal peptide, CUB domain, EGF-like 1): Scube1<tm1Rbya>/Scube1<tm1Rbya> PMID:18303018
- Cckar (cholecystokinin A receptor): Cckar<tm1Kpn>/Cckar<tm1Kpn> PMID:15152034
- Hhex (hematopoietically expressed homeobox): Hhex<tm1.1Tmj>/Hhex<+> PMID:21445260
- Bbox1 (gamma-butyrobetaine hydroxylase 1): Bbox1<tm1b(KOMP)Wtsi>/Bbox1<tm1b(KOMP)Wtsi>
- Nsun2 (NOL1/NOP2/Sun domain family member 2): Nsun2<tm1a(EUCOMM)Wtsi>/Nsun2<tm1a(EUCOMM)Wtsi>
- Lrp2 (low density lipoprotein receptor-related protein 2): Lrp2<27SH>/Lrp2<27SH> PMID:22555591
- Crkl (Crk like proto-oncogene, adaptor protein): Crkl<snoopy>/Crkl<snoopy> PMID:23469164
- Kif2a (kinesin family member 2A): Kif2a<tm1Noh>/Kif2a<tm1Noh> PMID:12887924
- Cert1 (ceramide transporter 1): Cert1<tm1a(KOMP)Wtsi>/Cert1<tm1a(KOMP)Wtsi>
- Neurog2 (neurogenin 2): Neurog2<tm2Fgu>/Neurog2<tm2Fgu> PMID:10640277
- Mecom (MDS1 and EVI1 complex locus): Mecom<Jbo>/Mecom<Jbo> PMID:17029558
- Sema6a (sema domain, transmembrane domain (TM), and cytoplasmic domain, (semaphorin) 6A): Sema6a<Gt(KST069)Byg>/Sema6a<Gt(KST069)Byg> PMID:11242070
- Pthlh (parathyroid hormone-like peptide): Pthlh<tm1a(KOMP)Wtsi>/Pthlh<tm1a(KOMP)Wtsi>
- Togaram1 (TOG array regulator of axonemal microtubules 1): Togaram1<em1(IMPC)J>/Togaram1<em1(IMPC)J>
- Rax (retina and anterior neural fold homeobox): Rax<tm1Mjam>/Rax<tm1Mjam> PMID:9177348
- Tent5c (terminal nucleotidyltransferase 5C): Tent5c<tm1b(KOMP)Wtsi>/Tent5c<tm1b(KOMP)Wtsi>
- 1700067K01Rik (RIKEN cDNA 1700067K01 gene): 1700067K01Rik<tm2a(KOMP)Wtsi>/1700067K01Rik<tm2a(KOMP)Wtsi>
- Galc (galactosylceramidase): Galc<twi>/Galc<twi> PMID:21389217
- Vangl2 (VANGL planar cell polarity 2): Vangl2<Lp>/Vangl2<Lp>
- Brd2 (bromodomain containing 2): Brd2<em1(IMPC)Wtsi>/Brd2<em1(IMPC)Wtsi>
- Dbn1 (drebrin 1): Dbn1<tm1b(KOMP)Wtsi>/Dbn1<tm1b(KOMP)Wtsi>
- Ski (ski proto-oncogene): Ski<tm1Cco>/Ski<tm1Cco> PMID:11731796
- Cirsr (corepressor of RBPJ and splicing regulator): Cir1<tm3a(KOMP)Wtsi>/Cir1<tm3a(KOMP)Wtsi>
- Hhat (hedgehog acyltransferase): Hhat<Tg(TFAP2A-cre)1Will>/Hhat<Tg(TFAP2A-cre)1Will> PMID:23055936
- Otx2 (orthodenticle homeobox 2): Otx2<tm10Asim>/Otx2<tm10Asim> PMID:19615442; Otx2<tm9Sia>/Otx2<tm9Sia> PMID:24457099; Otx2<tm1Sia>/Otx2<tm9Sia> PMID:24457099; 2 more
- Slc20a2 (solute carrier family 20, member 2): Slc20a2<tm1a(EUCOMM)Wtsi>/Slc20a2<tm1a(EUCOMM)Wtsi>
- Tnnc1 (troponin C, cardiac/slow skeletal): Tnnc1<tm1.1Jrpi>/Tnnc1<tm1.1Jrpi> PMID:28235781
- Tcof1 (treacle ribosome biogenesis factor 1): Tcof1<tm1Mjd>/Tcof1<+> PMID:10888597
- Dlg4 (discs large MAGUK scaffold protein 4): Dlg4<tm1Grnt>/Dlg4<tm1Grnt> PMID:16677619
- Hesx1 (homeobox gene expressed in ES cells): Hesx1<tm1Icar>/Hesx1<+> PMID:9620767; Hesx1<tm3Jpmb>/Hesx1<tm3Jpmb> PMID:19093031; Hesx1<tm1Icar>/Hesx1<tm3Jpmb> PMID:19093031
- exma (exencephaly and severe microphthalmia/anophthalmia): exma/Y PMID:11956759
- Psph (phosphoserine phosphatase): Psph<tm1a(EUCOMM)Hmgu>/Psph<tm1a(EUCOMM)Hmgu>
- Wnt1 (WNT family member 1): Wnt1<tm1Brd>/Wnt1<tm1Brd> PMID:2205396
- Coro1c (coronin, actin binding protein 1C): Coro1c<tm1a(KOMP)Wtsi>/Coro1c<tm1a(KOMP)Wtsi>
- Sh3pxd2a (SH3 and PX domains 2A): Sh3pxd2a<tm1b(EUCOMM)Wtsi>/Sh3pxd2a<tm1b(EUCOMM)Wtsi>
- Pdzk1 (PDZ domain containing 1): Pdzk1<tm2b(EUCOMM)Wtsi>/Pdzk1<tm2b(EUCOMM)Wtsi>
- Zfp423 (zinc finger protein 423): Zfp423<Gt(XB409)Byg>/Zfp423<Gt(XB409)Byg> PMID:17524391; Zfp423<tm1Reed>/Zfp423<tm1Reed> PMID:17524391
- Pgap1 (post-GPI attachment to proteins 1): Pgap1<tm1Asp>/Pgap1<tm1Asp> PMID:19593386; Pgap1<oto>/Pgap1<oto> PMID:10529425; Pgap1<oto>/Pgap1<tm1Asp> PMID:19593386
- Tulp3 (TUB like protein 3): Tulp3<tm1Jng>/Tulp3<+> PMID:11406614
- Napa (N-ethylmaleimide sensitive fusion protein attachment protein alpha): Napa<hyh>/Napa<hyh> PMID:2364541
- Rexo1 (REX1, RNA exonuclease 1): Rexo1<em1(IMPC)J>/Rexo1<em1(IMPC)J>
- Wdr11 (WD repeat domain 11): Wdr11<Gt(Ayu21-KBW205)Imeg>/Wdr11<Gt(Ayu21-KBW205)Imeg> PMID:29263200
- Morc2a (microrchidia 2A): Morc2a<em1(IMPC)Wtsi>/Morc2a<em1(IMPC)Wtsi>
- Jun (Jun proto-oncogene, AP-1 transcription factor subunit): Jun<tm1Wag>/Jun<tm1Wag> PMID:8371760
- Elp2 (elongator acetyltransferase complex subunit 2): Elp2<em2Bjw>/Elp2<em2Bjw> PMID:33976153
- Pax6 (paired box 6): Pax6<Sey-Neu>/Pax6<Sey-Neu> PMID:9232602; Pax6<3Neu>/Pax6<+> PMID:19474196
- Pkmyt1 (protein kinase, membrane associated tyrosine/threonine 1): Pkmyt1<em1(IMPC)J>/Pkmyt1<em1(IMPC)J>
- Hira (histone cell cycle regulator): Hira<tm1Pjs>/Hira<tm1Pjs> PMID:11884616
- Tbr1 (T-box brain transcription factor 1): Tbr1<tm1Jlr>/Tbr1<tm1Jlr> PMID:9883721
- Col4a2 (collagen, type IV, alpha 2): Col4a2<em1(IMPC)Wtsi>/Col4a2<em1(IMPC)Wtsi>
- Cdon (cell adhesion associated, oncogene regulated): Cdon<tm1Rsk>/Cdon<tm1Rsk> PMID:16648472; Cdon<tm2Rsk>/Cdon<tm2Rsk> PMID:16648472
- Gas2l2 (growth arrest-specific 2 like 2): Gas2l2<tm1a(KOMP)Wtsi>/Gas2l2<tm1a(KOMP)Wtsi>
- Inpp5e (inositol polyphosphate-5-phosphatase E): Inpp5e<tm1.1(KOMP)Vlcg>/Inpp5e<tm1.1(KOMP)Vlcg>
- Lrp1 (low density lipoprotein receptor-related protein 1): Lrp1<tm1.1(KOMP)Wtsi>/Lrp1<tm1.1(KOMP)Wtsi>
- Col2a1 (collagen, type II, alpha 1): Col2a1<tm1.1Ksec>/Col2a1<tm1.1Ksec> PMID:20730911
- Polb (polymerase (DNA directed), beta): Polb<tm1a(KOMP)Wtsi>/Polb<tm1a(KOMP)Wtsi>
- Cgn (cingulin): Cgn<tm1b(KOMP)Wtsi>/Cgn<tm1b(KOMP)Wtsi>
- Rdh10 (retinol dehydrogenase 10 (all-trans)): Rdh10<m366Asp>/Rdh10<m366Asp> PMID:19879845
